GO term: maintenance of mitotic sister chromatid cohesion
Species: Homo sapiens
Database: Gene Ontology annotations
Description: The process in which the association between sister chromatids of a replicated chromosome is maintained as chromosomes condense, attach to the spindle in a bipolar orientation, and congress to the metaphase plate during a mitotic cell cycle.
Identifier: GO:0034088
Parent terms: is a maintenance of sister chromatid cohesion; part of mitotic sister chromatid cohesion
Aspect: biological process
Evidence codes: IBA biological aspect of ancestor; IMP mutant phenotype; NAS non-traceable author statement

Genes annotated directly (6):
- DSCC1 (DNA replication and sister chromatid cohesion 1): involved in, IMP PMID:16682347; IMP PMID:19907496; IBA
- ESPL1 (extra spindle pole bodies like 1, separase): involved in, NAS PMID:34290405
- MAU2 (MAU2 sister chromatid cohesion factor): involved in, IMP PMID:16682347; IMP PMID:16802858; IBA
- NIPBL (NIPBL cohesin loading factor): involved in, IMP PMID:16682347
- PTTG1 (PTTG1 regulator of sister chromatid separation, securin): involved in, NAS PMID:34290405
- RB1 (RB transcriptional corepressor 1): involved in, IMP PMID:20551165

Complexes and other annotated entities (1):
- Separase-Securin complex: involved in, NAS PMID:34290405
